Structure: L-type sensillum L7
Species: Drosophila melanogaster
Database: Alliance of Genome Resources curated wild-type expression
Description: Posteriormost of the relatively laterally-located L-type labellar taste bristles (Hiroi et al., 2002).
Identifier: FBbt:00100075
Parent terms: is a large labellar taste bristle

Genes expressed here (10):
- Gr39a (Gustatory receptor 39a): (adult stage, in situ reporter) PMID:21262465; (adult stage, in situ reporter)
- Gr59b (Gustatory receptor 59b): (adult stage, in situ reporter) PMID:12362054
- Gr64e (Gustatory receptor 64e): (adult stage, in situ reporter) PMID:25702577; (adult stage, in situ reporter)
- Gr28a (Gustatory receptor 28a): (adult stage, in situ reporter); (adult stage, in situ reporter) PMID:21262465
- Gr22f (Gustatory receptor 22f): (adult stage, in situ reporter) PMID:12362054
- Ir56d (Ionotropic receptor 56d): (adult stage, in situ reporter) PMID:25123314
- Gr61a (Gustatory receptor 61a): (adult stage, in situ reporter)
- Ir94e (Ionotropic receptor 94e): (adult stage, in situ reporter) PMID:25123314
- Gr64f (Gustatory receptor 64f): (adult stage, in situ reporter)
- Gr5a (Gustatory receptor 5a): (adult stage, in situ reporter)
